GO Biological Process Annotations 2015
Organism: Homo sapiens
Source: Harmonizome

## queuosine metabolic process
The chemical reactions and pathways involving queuosines, any of a series of nucleosides found in tRNA and having an additional pentenyl ring added via an NH group to the methyl group of 7-methylguanosine. The pentenyl ring may carry other substituents. (Gene Ontology, GO_0046116)
Genes: QTRT1, QTRT2

## trabecular meshwork development
The progression of the trabecular meshwork over time, from its formation to the mature structure. The trabecular meshwork is a fenestrated endothelial-like tissue situated at the intersection of the cornea and the iris. The trabecular meshwork provides drainage for the aqueous humor. (Gene Ontology, GO_0002930)
Genes: CYP1B1, LMX1B

## lateral mesoderm formation
The process that gives rise to the lateral mesoderm. This process pertains to the initial formation of the structure from unspecified parts. (Gene Ontology, GO_0048370)
Genes: TBX20

## ncrna 5'-end processing
Any process involved in forming the mature 5' end of a non-coding RNA molecule. (Gene Ontology, GO_0034471)
Genes: NOP14, UTP20

## negative regulation of lipid binding
Any process that stops, prevents or reduces the frequency, rate or extent of lipid binding. (Gene Ontology, GO_1900131)
Genes: PEX19

## protein-carbohydrate complex assembly
The aggregation, arrangement and bonding together of proteins and carbohydrates to form a protein-carbohydrate complex. (Gene Ontology, GO_0065006)
Genes: HLA-DRA, HLA-DRB1

## rna import into nucleus
The import of RNA from the cytoplasm to the nucleus. (Gene Ontology, GO_0006404)
Genes: SNUPN, TPR

## deoxyadenosine metabolic process
The chemical reactions and pathways involving deoxyadenosine, 2-deoxyribosyladenine, one of the four major nucleosides of DNA. (Gene Ontology, GO_0046090)
Genes: ADA

## mandelate metabolic process
The chemical reactions and pathways involving mandelate, the anion of mandelic acid. Mandelic acid (alpha-hydroxybenzeneacetic acid) is an 8-carbon alpha-hydroxy acid (AHA) that is used in organic chemistry and as a urinary antiseptic. (Gene Ontology, GO_0018924)
Genes: HAO2

## metanephric glomerular endothelium development
The process whose specific outcome is the progression of the metanephric glomerular endothelium over time, from its formation to the mature structure. The metanephric glomerular endothelium is an epithelial tissue that covers the internal surfaces of the glomerulus of the metanephros. (Gene Ontology, GO_0072264)
Genes: PDGFB

## dgdp metabolic process
The chemical reactions and pathways involving dGDP, deoxyguanosine diphosphate, (2'-deoxyguanosine 5'-diphosphate). (Gene Ontology, GO_0046066)
Genes: AK9, GUK1, NUDT18

## lipopolysaccharide metabolic process
The chemical reactions and pathways involving lipopolysaccharides, any of a group of related, structurally complex components of the outer membrane of Gram-negative bacteria. Lipopolysaccharides consist three covalently linked regions, lipid A, core oligosaccharide, and an O side chain. Lipid A is responsible for the toxicity of the lipopolysaccharide. (Gene Ontology, GO_0008653)
Genes: ALG1, NANS

## dump metabolic process
The chemical reactions and pathways involving dUMP, deoxyuridine (5'-)monophosphate (2'-deoxyuridine 5'-phosphate). (Gene Ontology, GO_0046078)
Genes: DUT, NT5M, TYMS

## lipoxin a4 metabolic process
The chemical reactions and pathways involving lipoxin A4. Lipoxin A4 is a C20 hydroxy fatty acid having (5S)-, (6R)- and (15S)-hydroxy groups as well as (7E)- (9E)-, (11Z)- and (13E)-double bonds. (Gene Ontology, GO_2001302)
Genes: ALOX12, ALOX15

## aorta development
The progression of the aorta over time, from its initial formation to the mature structure. An aorta is an artery that carries blood from the heart to other parts of the body. (Gene Ontology, GO_0035904)
Genes: LOXL1, NKX3-1, PKD2

## glycerol catabolic process
The chemical reactions and pathways resulting in the breakdown of glycerol, 1,2,3-propanetriol, a sweet, hygroscopic, viscous liquid, widely distributed in nature as a constituent of many lipids. (Gene Ontology, GO_0019563)
Genes: GK, GK2, GK5, GPD2

## otic vesicle development
The process whose specific outcome is the progression of the otic vesicle over time, from its formation to the mature structure. The otic vesicle is a transient embryonic structure formed during development of the vertebrate inner ear. (Gene Ontology, GO_0071599)
Genes: AHI1, COL2A1, GATA3, PAX8, SIX1

## asparagine metabolic process
The chemical reactions and pathways involving asparagine, 2-amino-3-carbamoylpropanoic acid. (Gene Ontology, GO_0006528)
Genes: ASNS, ASNSD1, ASPG, ASRGL1, NIT2

## mycotoxin metabolic process
The chemical reactions and pathways involving a mycotoxin, any poisonous substance produced by a fungus. (Gene Ontology, GO_0043385)
Genes: CYP2W1

## mammillary body development
The progression of the mammillary body over time from its initial formation until its mature state. The mammillary body is a protrusion at the posterior end of the hypothalamus that contains hypothalamic nuclei. (Gene Ontology, GO_0021767)
Genes: FOXB1

## lipoate metabolic process
The chemical reactions and pathways involving lipoate, 1,2-dithiolane-3-pentanoate, the anion derived from lipoic acid. (Gene Ontology, GO_0009106)
Genes: LIAS, LIPT2

## sucrose metabolic process
The chemical reactions and pathways involving sucrose, the disaccharide fructofuranosyl-glucopyranoside. (Gene Ontology, GO_0005985)
Genes: GAA

## prostate gland morphogenesis
The process in which the anatomical structures of a prostate gland are generated and organized. (Gene Ontology, GO_0060512)
Genes: FGFR2, SERPINB5

## inosine metabolic process
The chemical reactions and pathways involving inosine, hypoxanthine riboside, a nucleoside found free but not in combination in nucleic acids except in the anticodons of some tRNAs. (Gene Ontology, GO_0046102)
Genes: ADA, MAPDA, ADA2, PNP

## dna recombinase assembly
The aggregation, arrangement and bonding together of strand exchange proteins (recombinases) into higher order oligomers on single-stranded DNA. (Gene Ontology, GO_0000730)
Genes: RAD51, RAD52, RPA1, RPA2, RPA3

## spermine metabolic process
The chemical reactions and pathways involving spermine, a polybasic amine found in human sperm, in ribosomes and in some viruses, which is involved in nucleic acid packaging. Synthesis is regulated by ornithine decarboxylase which plays a key role in control of DNA replication. (Gene Ontology, GO_0008215)
Genes: AMD1, PAOX, SAT2, SMOX, SMS

## complement receptor mediated signaling pathway
A series of molecular signals generated as a consequence of a component of the complement pathway binding to a complement receptor. Such components include both whole complement proteins and fragments of complement proteins generated through the activity of the complement pathway. (Gene Ontology, GO_0002430)
Genes: C3AR1, C5AR1, CR1, CR2, GPLD1

## negative regulation of chromatin binding
Any process that stops or reduces the frequency, rate or extent of chromatin binding. Chromatin binding is the selective interaction with chromatin, the network of fibers of DNA, protein, and sometimes RNA, that make up the chromosomes of the eukaryotic nucleus during interphase. (Gene Ontology, GO_0035562)
Genes: BTAF1, MEPCE, SENP2, TDG, WAPL

## dadp metabolic process
The chemical reactions and pathways involving dADP, deoxyadenosine diphosphate (2'-deoxyadenosine 5'-diphosphate). (Gene Ontology, GO_0046056)
Genes: AK5, AK9, NUDT18

## cell dedifferentiation
The process in which a specialized cell loses the structural or functional features that characterize it in the mature organism, or some other relatively stable phase of the organism's life history. Under certain conditions, these cells can revert back to the features of the stem cells that were their ancestors. (Gene Ontology, GO_0043697)
Genes: CDK6

